# rno-miR-465-3p

Organism: Rattus norvegicus
Source: miRDB v6.0
Method: targets predicted by MirTarget, scored from 50 to 100; a score above 80 is most likely real

Predicted targets, score 80 to 90 (21):
- Sos2 (SOS Ras/Rho guanine nucleotide exchange factor 2)
- Lyrm1 (LYR motif containing 1)
- Klhl24 (kelch-like family member 24)
- Mob1b (MOB kinase activator 1B)
- Mob4 (MOB family member 4, phocein)
- Runx2 (RUNX family transcription factor 2)
- Rcan2 (regulator of calcineurin 2)
- Mmgt1 (membrane magnesium transporter 1)
- Dlst (dihydrolipoamide S-succinyltransferase)
- Pigh (phosphatidylinositol glycan anchor biosynthesis, class H)
- Tspan6 (tetraspanin 6)
- Celf3 (CUGBP, Elav-like family member 3)
- Il2ra (interleukin 2 receptor subunit alpha)
- Ubl3 (ubiquitin-like 3)
- Slc22a23 (solute carrier family 22, member 23)
- Calb1 (calbindin 1)
- Nckap1 (NCK-associated protein 1)
- Serpine2 (serpin family E member 2)
- Zfp819 (zinc finger protein 819)
- Mmp24 (matrix metallopeptidase 24)
- Slc12a6 (solute carrier family 12, member 6)

Predicted targets, score 90 to 100 (9):
- Tpp2 (tripeptidyl peptidase 2)
- Eif4g2 (eukaryotic translation initiation factor 4, gamma 2)
- Slc2a9 (solute carrier family 2 member 9)
- St7 (suppression of tumorigenicity 7)
- Zfand2a (zinc finger AN1-type containing 2A)
- P2ry10b (P2Y receptor family member 10B)
- Aldh6a1 (aldehyde dehydrogenase 6 family, member A1)
- Psme4 (proteasome activator subunit 4)
- Sla (src-like adaptor)
